# TG(18:1(9Z)/20:5(5Z,8Z,11Z,14Z,17Z)/20:2n6)

Organism: Homo sapiens
Source: Harmonizome dataset HMDB Metabolites of Enzymes
Set type: metabolite
Association: protein-metabolite associations by manual literature curation
Measurement: association by literature curation

Genes (34):
PLB1, MOGAT3, APOA5, LIPG, PNLIPRP1, MTTP, CES1, MOGAT2, LIPF, APOB, CEL, PNPLA3, LIPC, CETP, CPT2, CPT1B, CD36, PNPLA4, PNLIPRP2, CPT1A, APOE, LIPE, APOA1, PNLIP, DGAT1,
APOA4, MGLL, LIPA, SLC27A1, APOC3, P4HB, DGAT2, LPL, MOGAT1

Link: http://www.hmdb.ca/metabolites/HMDB50228
